Organism: Homo sapiens
Source: Enrichr library Rare Diseases GeneRIF Gene Lists
Set type: genes associated with a disease
Resource: https://www.ncbi.nlm.nih.gov/gene/about-generif

Genes (18):
ADAMTS13, C3, CTLA4, DEFA1, DEFA3, DEFB4A, HLA-A, HLA-B, HLA-DQB1, HLA-DRB1, HLA-DRB3, HLA-DRB4, MRC1, PTPN22, SERPINF2, TLR9, TNNI3, VWF

Gene list: Thrombotic thrombocytopenic purpura acquired
